Organism: Homo sapiens
Source: KEA3, STRING library (part 1 of 2)
Content: functional partners from STRING

Associated proteins (5118):
CHST14 LDB2 BCL2A1 CDX1 IFNG EPB41L5 PARP1 GNE CD248 FUT8 RAC1 RIT2 ERC1 HGF ICMT BMP15 AGT FANCF HOXB3 FEN1 TCN1 ABCC4 RAB2A ARSD PDK1
DUSP18 NDEL1 AARS1 OVOL2 ARSH HOXA4 ZNRF1 PHGDH LRP6 EPN2 DLX3 PDE1C CAPN1 ARFGEF3 ELOC PSMD13 NPAS2 DOK3 SMAD1 CCN4 TSPAN14 HGS IL21 DSG2 NXF1
IP6K1 LAMA4 KRT19 YWHAG NEURL1B IGF2BP1 HLA-DQA1 TXNRD2 IL36A CCL3 TUBB1 EXOC6 BCL10 PRKCB CAPN13 RHOJ FADD MVP SLC45A2 CLTB TRAP1 HNMT APH1A HOXB6 EPAS1
LPAR2 IRAK3 ESX1 PDGFRB SLC4A9 RET MUSK PHB1 UPK3A SPON1 GUSB FDX1 NRARP TNFRSF10A CLTC TNFRSF6B BCL2L2 DOK1 TPR PPY MPPED2 MECP2 WIPF1 DHX9 TNRC6A
DNASE1 SOX9 JUNB TERF2IP PREX2 EPHB4 CDT1 CTAG1A TFDP1 NFATC3 BMP1 KLF2 BAP1 ACTA2 MAPK15 DRD5 STC2 RIN2 EPHA6 CXADR ABCC1 EYA3 DKK4 VCL ANKRD29
GRP CSK CAGE1 RHOBTB3 PLA2G2A TMEM131 CX3CR1 SUGCT RRN3 FGF20 CES2 STEAP1 FSTL1 CD58 RAB1A PPARA TACC1 NPTN PAX6 TUBA1A ACLY DSG3 XPO1 KIF5B VPS28
HOMER1 ACTB COPS5 PLXNA3 CHD4 LHX1 EIF4A3 FZD1 HSP90AB1 IDS JAK2 RAB13 AP2A2 CYP17A1 S100A4 HDX MAGED4 COL4A2 HP MAGEA3 IPCEF1 IL1R1 NDE1 ANPEP CD3G
CD82 DGKE NR3C1 HRG SERPINB8 CD109 CNOT12 TKFC CAPN6 GOLM1 TSPAN33 TPO IFI44 GSTP1 ERLEC1 GFRA1 CPD MAP3K1 FKBP1C RTN4R STON1 DHH VAPA CCKBR PPP1R9A
DMPK PROK2 PTCH1 MDM2 CELSR1 FLI1 PLEK NRL TF KRT13 H4C13 DLL4 BCAS2 IER3 IRAK2 ANKRD66 RXRA HSPD1 PLXND1 RHOBTB2 DUSP12 PTGER1 PAK1 PGAM1 NOTCH2
IFNB1 CD59 IL1A PTCRA BCLAF1 KSR2 PLOD2 YWHAE TIAM1 IFIT1 AMY2B SYNRG FLT4 DPP4 STAM2 ST6GALNAC1 KPNB1 WAS EHMT2 EMP2 RICTOR NUDT1 S100A11 CYTH2 SHB
POU5F1B MT1A SH3BP4 FOXQ1 IL1RN KRT17 CMAS TRPV3 RALA GPR37 SDK1 FGF12 MS4A1 LOX RASGRF1 DNMT3A ZDHHC13 CCL22 GRB10 BICC1 VWA1 SCARB2 LIN28A TFPI GFAP
CANX ENG NTN4 CCAR1 SMPD2 RANBP6 ARHGEF4 ANKRD27 GRID1 ATP1A4 MPO SPOP RIPK1 PI3 ARPC1B CXCL3 ANGPT2 STK3 RAB22A WNT10A PBK UBA52 MTRNR2L5 ANK2 HNRNPL
UBQLN1 TWSG1 DUSP9 TUBA4A ESR1 ZNF501 HSPB3 LCP1 REM2 YWHAZ AJUBA TRDMT1 ERCC5 LRRC4 ELP1 RNF115 ADCYAP1 PDZK1 DDX3X KRAS MACC1 ERAL1 IQGAP3 ADAMTS2 NBL1
ANKRD52 FOXF2 AGER TRPV1 HSD17B8 POSTN FOXK1 TMEM185A ABLIM3 RIGI GDF11 PRDX2 UBE3B BUB1 TNFRSF12A SEMA3C DNAJB12 TSLP ATXN1L CES1 AOX1 PDP1 IDH1 CASP7 LEP
FCGR1BP HMGA2 FCHO2 DRD2 SSTR3 SUCLG1 HSPA1A PHLPP2 SMUG1 PSD4 TSG101 CADM1 PTF1A ASB2 GOT2 ELAVL1 PKIA APOBEC3B ELK4 OCA2 PSG9 MATN3 CSTA SUCLG2 RPS6
CXCR2 GRK2 NELL2 CRYZ ANGPT1 ISL1 PEX19 OXTR RCC1 SERPINB2 GREM1 PTPRJ TSC22D4 CYP1B1 HUWE1 GJB1 BARX1 ANXA3 LAPTM4B NOS3 CAMTA1 PTPRS SERPINA6 TTC39C PIGF
OPRK1 ARHGAP29 RNF112 PARK7 PGM1 MICU1 HDAC5 EGR3 LNX1 SLC39A6 ROBO1 HOXC8 SNX4 ETNK1 SEMA4G APLP1 BMPER PLCB4 VGF FAU FOXM1 NPS SNAP25 RYK HSPA12B
SMAD5 DCTN1 SOX10 RIT1 EPRS1 ZIC1 TUBB CXCL12 COL11A1 AKTIP TSNAX AKT1S1 ATXN10 GYPA AMER1 PATJ CDK8 ANKRD6 EML4 PTTG1 EVPL RINL CDC25A NR1D1 SNCAIP
MAGI2 NR3C2 AK2 LDLRAP1 SFRP2 KMT2A LAMC2 TRAF2 PLA2G2D ITSN2 UNC80 CD52 CSH2 ADAMTS16 TGFB1 MYOM2 FOXO3 THBS2 MYO5B TNC DNMT3B SPHK2 APPL1 SLC1A1 IPMK
EVL NEUROG1 EIF3F FAH FCGR3B TNFRSF10D GPR87 EWSR1 CRKL STYX TSC2 DYRK1B CFB ANKRD35 SSX2 SMARCB1 PEAK1 TLE6 SBF2 KLF1 PRRT2 TSPAN10 POR SH2D3A RPS18
MARS1 TOR4A MTOR PCDH1 JAG1 PSCA RBM3 H4C1 CD8A EPHB1 AKT3 CDC25C SPRED1 PLD1 IFNK TRIB3 PTPRR KIAA0319 FBXW7 EPHA2 DUSP3 CCN3 PUM2 NOP53 APBB2
ITK TECR GRM1 SFTPA2 AVPR2 DCTN2 PTPN4 GJA1 FLT3LG NEUROD1 CD19 MAP2K4 PTAFR NOG KISS1R MSN SLC13A5 ST6GAL2 HNRNPK FKBP5 PARP2 TRIP10 CSF3R LPAR3 HPX
SFTPB RAPH1 COPG2 HBD IFNA7 ABCB1 MMP17 FOLR1 TGFBR3 AXIN2 POLM PTBP2 ATP12A CA3 BAG3 DSC2 AKR1C1 EPHB2 MIPEP ANXA10 RAB27A CCN1 GSN IL32 PHLDB1
MRAS NRP2 KIAA1217 AMACR SEPHS2 ALPG ANKHD1 FBN1 KDELR2 TOX NME8 DOK2 ACAN NR4A3 CD3D MERTK RIN1 TRAF6 USP9X VPS35 SHC2 POU3F1 PLCD3 TXNDC9 DNAJC6
IKZF1 IMMP1L TMEFF2 HHEX CRTC1 PLA2G10 AMIGO2 NFIX REG4 BNIP3 ITPKB KRT75 LOXL2 MMUT DDB2 NAPSA NOXO1 CPE TFAP2C SPHK1 PTPN7 SH3GL3 SLC2A1 UAP1 ANKRD22
GET3 PPP1CA FBLN1 GCLC ANGPTL2 EN1 H4C12 MYL2 TLR1 CCL27 POU4F3 KLK1 ECE1 RNPEP CIDEB DERL2 NSDHL FOXE1 AR VASN ESR2 ABR H4C14 DACH2 NCK2
ASPG SNX18 DEFB4A PIK3AP1 CRHR2 NFKBID WNT2B MEOX2 KHDRBS1 GATA6 DUSP1 EFNA1 KLF6 MAML1 CKAP2 BARHL2 MAGOHB KANK1 FLCN HADHB MRPL49 AQP2 NCDN AGA PGP
ANKAR TOP2A PRKACA ANTXR1 CDC7 LNPEP RHEB NEU2 LAMB3 MAP2K5 RAP1B CDK12 MPL LRRK2 CLDN2 MMP15 UBA1 PDGFA HES1 BACE1 LRP1B CA12 ARSB SHANK2 TUBB6
ARPC2 EFNB1 MLLT1 HCRT FGFR1 DAP PSG3 CFLAR NSD1 TBK1 LNX2 RNASE7 RAD51 LIN28B PPP1R27 INS NFKBIE PTEN ALOX5 CYCS ESRRA ELMO1 ERBB3 NCOR2 CASR
SNX33 SYK DISC1 ARHGAP35 SRMS CDC25B WDR26 SEMA3F KDM1A TIAM2 CCND3 NPNT P2RY1 LATS1 FUS GHRHR RARB RELA NKX3-1 SLC16A1 IQSEC1 LAMA3 ACSL3 UBE2L3 SH3BGR
ST3GAL4 MT1E ADM ARSK FLRT3 PLCE1 POU3F3 EPPK1 CAPN9 SOX30 BMF NDFIP2 H2AC20 SAG DKK3 ADAMTS20 CEP55 SEMA6B C4A EFNB3 CIMAP1D HNRNPF TEAD1 PLA2G6 ADCY7
CDC42BPA PCDH7 CLTA UBE2E2 FDPS EFNA4 HAMP BHLHE22 DLK1 ABI3 SOS1 GALNS FGF23 TNFRSF8 NCOA1 HSD17B6 HOXD13 DNAJB1 GABPA CYP1A2 ANK1 IGF1 IHH TOP3A ELANE
ZHX2 SGIP1 PKP2 ITPKC PEPD COL17A1 HTATIP2 PSMB9 RBL2 WDR18 SEPTIN6 KLRK1 GADD45A ADGRE5 FCGR1A STK4 CNTF ATP6V0A2 KRT6A NOD1 XPOT ANKRD39 CMTM7 UVRAG PDX1
PKM DEFB103A PTCH2 RAB11FIP2 NKX6-2 ARMC8 PPIA ST6GAL1 GNA13 SLC1A3 IL16 TUSC3 BCL11A HMMR ANKRD16 TIMP1 ANXA8 GZMB MAVS XPO6 IFNA17 CC2D1A PTPRC ZPBP EEF2
UNC5B MAP1LC3B RIPK4 HIF3A TIMP4 POU2F1 TACC3 FGF7 CHRD LARS1 FOSL2 NBPF12 MET MNX1 RAP1A NES ITGAL RNF126 EPHB3 TNS4 TOP2B EPHA7 TGM2 PTS EBF2
SCGB1D1 EBF3 TAL1 MCM3 IFT88 CCN6 RBFOX2 ERAS PIK3CG AP1G2 BTRC CCNI PTPRZ1 DERL1 IGF2BP2 GAS6 RABGEF1 MTCP1 ACE2 NR1H4 RTN4 PLAA FOXD1 ZNF875 CASP4
TGOLN2 CSMD1 FRK FBRSL1 DPP9 MCIDAS TACSTD2 FBLN5 PHKG1 IL22 SYNJ2 PPP1R1B YY1 CCNG1 ASTE1 JPT1 TONSL KLK9 AFAP1 FOXC2 TAB1 KIRREL3 INHBA PRKCD CACNA1A
E2F5 E2F6 TACC2 FCGR2A CTSB SEPTIN10 EBF4 SDHC CAPZB CHRM3 KLF10 MEN1 ADGRB1 MAG NHLH1 SNRPD2 GOPC DDB1 EGFL6 ANXA5 H4C4 PKDCC FOXJ1 CSH1 SHC4
RAPGEF1 RNASEL SIX1 HBA2 AIF1 ADRA2C DUSP4 APBB1 CEACAM5 DNAJB7 MUC12 RBM5 LIFR NFKB1 NECTIN1 EIF2B3 FOXF1 COL3A1 CCL18 CRIM1 UBE2I ASB16 DHX8 KRT81 SYP
ASS1 BNIP3L NKPD1 IL36G IGFBP4 PTGER4 TIMP2 SLC25A5 AGFG1 RAB35 SLC5A7 KANK4 ACSL4 CDK13 EPHA8 CYTH1 CYTIP RHBDF1 DSTN PPP1CB PRKDC UGT8 SART3 SMAD6 ANKRD61
ASPN ALB HSPA1L PTGIR XRCC6 POU4F1 ATP4A NNMT IST1 SH3GLB2 COL1A2 PTGES3 JPH3 HTR2B GALNT2 CCNA1 TSC22D3 ELAVL2 S1PR3 ULBP1 CEBPD GADD45G HSD11B2 GAD1 DSPP
CD27 SIRT4 SUZ12 HSD11B1 CSNK1E AURKB ING4 TCFL5 NPC1 LRP1 ST6GALNAC3 SDC2 FCHO1 SMOX HOXB1 TARBP2 IGFBP2 FNDC3A PGF FBN3 MUC5AC KMT2C VPS33A MT3 GLIPR2
MMP24 HSPB6 CDC42 STX12 MAP4 MUC17 IFT57 F7 LRIG2 RNH1 SLC25A16 PPP3CB CPQ NOTCH4 SDC4 SOX5 OS9 HLA-DRB1 HCAR2 PAK4 CNDP2 GCN1 RPS6KA2 CA7 ANKRD18A
ALPP CHL1 CYP27A1 CAMK1D CENPE STX7 HIF1AN ARID3A EVA1A RRS1 EGFL7 TLN2 MKNK2 THRSP CCL4 DERL3 ADRA1A ARF6 CEBPA CALCRL KIT CCNE1 ATP5F1B LBR PAX7
FUT2 DUOX2 TANC2 H3-3A KLF4 SEMA5B H3C13 METTL3 ANKRD65 KPNA2 PGRMC1 EMD ZNF569 INPP4B CUX1 FOXG1 CASP8 CGB8 CDC42EP3 TRAF3 HAP1 TLL1 TBX2 AMOT EDIL3
CASK SLC7A11 PTPN20 EDN2 SLC2A2 OLIG2 SUFU FPR1 IFNA13 SEL1L SERPINA3 RERG TP53BP1 SHC1 DCXR MCM7 KRT7 RALB PPARGC1B F3 ITGB3 ARHGEF16 FOSL1 PPP1R13L CAPN3
TET1 RYR2 ST6GALNAC5 IPO11 LRIG1 PPARG CYP2E1 CD68 PVALB NFKBIZ ERBB4 MYCBP ST3GAL1 CD209 HRAS LDLR CD83 FYN CNR2 VAMP4 TNNT1 MMP3 ADRA1B F2RL1 NLRP10
MGAM VDR CLDN6 ENO2 HLA-B BBC3 ESS2 SIK1 GABPB2 TBCA F9 KLK6 NOTUM TFEB GPC3 PACSIN2 FGFR3 LRSAM1 CALB2 SOCS7 CSNK2A1 CDC20 PPP2R2C ASRGL1 SCD
GRAP PER1 UBR5 MECOM A1BG-AS1 RAB11B TMEM158 RPS6KA5 NCF1 NCOR1 ADAMTS8 RGS16 CD40 CEACAM8 PKP1 ARRB1 RASL11B ATG14 PGR ENPEP CNTFR RANBP1 DCAF6 DIAPH2 CRIPTO
RAB8A PLEKHG2 DNAAF5 CLU MAGEC2 NDRG1 LTN1 NEUROG3 RUNX1T1 FES CDC14A RAB25 SEMA3B EXT1 SMAD3 TYRP1 CA10 DCTD ITPKA BGLAP PRCC FGG EPB41L4B SNCA WNT4
HNF1A DEPTOR SH3PXD2B ANKRD42 ANXA4 DLG5 ELF3 SDCBP EIF2B5 IRF9 ITGA1 H3C10 ABI2 KLC1 DECR1 LEF1 ARHGEF7 VPS4A BEST4 HTR7 FOXL1 CAV1 CTAG1B CXCR1 MAP3K3
SNAI1 GSTA1 OLIG1 ARSA SMG1 CMA1 CYP1A1 ASPRV1 CTSF CA9 MMP1 LMNB1 HBA1 GRIN1 F2R NOS2 CMTM8 CHD3 CHMP5 SEMA5A ANKRD13B POFUT1 TCF20 FRS3 RPS13
TKTL1 PKD2 SPINDOC CCNB2 CTSD A1BG CEACAM1 CXCR3 BACE2 CYP2C8 COG5 CAPN14 SYT1 CARD11 RABL2B KLF8 GRN SCAP PPIC CCN5 NHERF1 SMPD1 XRCC4 SERPINF1 MAML2
VPS33B TMPRSS2 SETD7 GSTA4 WLS ASL UBE2J1 POU3F2 PLAUR TOM1 ITGAM DGKB CAMK2G ADCY10 ADAM19 TFF3 PROM1 GPSM2 THRB DDX6 IGF2BP3 TNFAIP3 NBEAL2 RHOA NCAN
HMOX1 TLR3 ANKFY1 NCAM1 ZBTB16 CD38 HTRA2 ADCY8 CD2AP THBD WNT9B CARTPT MSTN NMB STX8 H3C11 PIGS ETS1 HAS1 SACK1B MDK CTRB1 MAGOH GRAPL BHLHE41
REPS2 PBRM1 YES1 B4GALT5 FRS2 ACOT9 EPS15 VWCE IL18 PSMD5 TGFB2 SOCS3 TUB VSIR ZEB1 ZNF436 NR5A2 MMP16 ID4 MATN4 THEM6 FANK1 WNT7A PDE10A RASAL1
LHX5 HRK GPR146 RAD52 EMX2 IRF6 NTF4 GSK3B CYFIP2 BTG3 TELO2 RBM15 ADAMTS1 SALL4 MT2A GRIA1 TPM1 FN1 PRKAA1 ZNF703 CD4 INPP5E GSR C1R MID1
ERCC1 GPX2 CEACAM4 CACNG2 RABEP1 PTGS2 POMC RHBDF2 CHD1 NIPBL KRT4 AHR MTPN SMAD9 CDC37 RASSF5 PSENEN REM1 CTDSPL IFNA6 SUMO1 CDR2 SLC3A2 PDIA3 BMI1
BSN WWTR1 SLC22A3 LGALS7 CYP2B6 EGR1 FLOT1 PIK3R4 CPM GPX8 FMOD ABCG2 FREM2 RAB4B IGF1R CIP2A IP6K2 CYTH4 TOR1A NRP1 TNF SFPQ COBL NOTCH1 ST8SIA1
AFF1 TANC1 SPRY1 IL6ST PPP1R15A MFGE8 VAMP2 RAB7B KPNA1 CTSA HFE ZEB2 STRN DUSP16 AKAP9 TNFRSF25 EIF3A VLDLR RELN XPO7 RELB ANKRD11 UROD RHD CYP2C9
CEMIP IL5 LEPR PMP22 WFDC2 BARD1 HDAC9 ARHGAP40 E2F8 DDX60 KLF5 NELL1 ASB4 RASSF8 USP6NL RHEBL1 ADAM33 KMT2D CD24 WBP2 NEDD9 NTRK1 TNFRSF10B NAA10 CYP2C19
SLC4A1 G6PC1 TH MAPK6 LCAT SLC5A1 PRDM1 RASGRP4 ASB13 YBX1 HOPX ANKLE1 CYP2D6 DDT GHR RNF41 ACP5 SCAMP3 SEMA7A ALPI BAX AFF2 MBTPS1 RASSF1 TNFRSF1B
GZMM SATB1 DUSP26 DUSP6 TESK1 ADRB3 RPL5 BCCIP PTH DAB2IP VGLL2 HOXA5 ARFGEF1 PTPN11 CUL4A CD47 HYAL2 STAT1 SIL1 ADRA2A FXYD5 AHSG ADRM1 EFNA2 CAV3
LIG1 PDCD4 SIX3 EIF4EBP3 CYP27B1 FNBP1 HAS2 STOM CUL5 ADAMTS3 DIRAS1 SLIT2 CHMP3 PPP3CC SYNPO SMAD7 GLUL APOA4 CHRNA3 MMP10 KRT3 RANGAP1 ARHGAP18 DUX4 KL
ADAMTS4 TRIM2 PPP2R5D EFEMP1 UBASH3A FYB1 B4GALT1 FGF22 RBPJ PITPNA HACE1 LSAMP MMP2 MAOA MAP1LC3A FGD1 DUSP22 FZD4 SULT2B1 ZDHHC17 CAMP BRD4 ECM1 SFTPD EPN1
ASIC2 RRAS TINAGL1 EPB41L2 VAMP3 A4GALT CD7 TEAD3 CBY1 SPRY3 KDM5C ASCL1 SEMA6C IRF7 CSHL1 CDKN1B PFKL PTGFRN VPS18 HSPG2 ERN1 PTPN21 ODC1 ST3GAL2 WDR38
ESRRG CDC6 AIMP2 PSD NTSR1 RTEL1 SIRT1 AMBRA1 POLB TSPAN1 RB1CC1 FREM3 ARHGEF2 GUK1 LRP4 KLK14 H2BC21 LINS1 IFNA4 WNT3 HTR3A FCGR3A NUP85 MMP19 STAT6
EBAG9 PSG4 PLXNB3 F10 SRPX VPS37A HTRA1 FMN1 ITGAV MYO1C KIRREL1 PFN2 H4C2 FOSB RBM8A ROCK1 ST8SIA2 KAT2B HEATR3 PSMA7 RREB1 PPP2R2A SP7 PEA15 SLC6A4
NANOG NEFM TM4SF5 SLC1A2 EIF1AX ESPNL NIPSNAP1 IL2RG FIG4 SCN2A PBX1 IL20 PLA2G2F SMPD3 MESP2 PLA2G4A HES5 EPHA4 SLC2A8 NFKB2 DNA2 TPM3 CCRL2 NUMA1 CCDC144A
MKNK1 SIX2 PDZD2 CYP2J2 SEZ6L2 NCKIPSD TSPAN6 RHBDL1 GLI1 RALBP1 NDUFA6 NIBAN2 LGALS2 REG3G TYR MKI67 COL6A1 GIPC1 BCL2L11 SRC SPTBN1 RPS15A WNT6 S1PR5 SERPINA4
EPCAM ID3 LTBP3 FSHB CGNL1 TYK2 MAFB FABP2 NTRK3 ASB10 LRRC59 IVNS1ABP SIRT3 EREG TSC22D1 MARCKS MZF1 RAC2 IFNA5 HNRNPA2B1 TLE5 GPI CORT CENPV MTSS1
H3C1 TSHR S1PR1 SERPINA1 TLR2 FURIN MAP3K11 CSPG5 LSS GGT1 TBC1D16 XRCC3 MYCL NEFL BBOX1 BDKRB2 SLC4A4 HK2 PTGFR S1PR2 PAWR CDK1 CENPF NPPA MAL2
GATA5 EFEMP2 ITGA4 CS ZPBP2 SPARC DDX5 XRCC1 SNX1 SGTA FLNB ANKRD36C BCL6 MB NUCLEOLIN TLE3 DAG1 CYP21A2 H3C12 INPPL1 BOK ANKRD36 TRIM47 TRAT1 OCRL
EFS IDO1 GRB7 MAP4K4 NUTF2 PDE6B AKAP13 SIX6 RBSN CHIT1 MAPK8 NOX3 LINGO1 IL36B KRT10 DLL3 SFRP5 CD1A MT-CO2 CTF1 DHDDS NR2F6 MTA1 SOX21 NUCB1
DNTT GSTM4 CNR1 CABLES1 CHKA MINK1 CHUK UBQLN2 PCYT1A CYP3A5 TNIK SH3BGRL3 ATG13 COL1A1 SEPHS1 FGFBP1 IPO5 SNAP91 TRPV4 RHAG DEGS1 PRRX1 RANBP2 LGI1 RERGL
TOP1 SETD2 RIOK1 UBE2S VWF EPB41 CDC16 H1-4 BTG2 RTN4RL2 SMURF1 OAS1 DLG2 POLR2A SOX17 PSMC3 ANKRD44 TG COL10A1 CREB1 MGAT3 SIN3A ALDH3A1 PEG10 SEMA6A
TJP3 CENPA XIAP DLX6 CCZ1 EPHX2 PRDX6 FOXB1 CEACAM3 EXOC7 TM4SF1 EIF2AK3 CCR4 KLK10 GYS1 CXCL2 INHA GLIS2 SLC6A8 GLI3 NOD2 CD69 RAB21 SLPI GAB4
HOXB7 STX6 TPP1 PTHLH PRKCA DDR2 RAP2C SNRPA PTPN14 DNM1 RSPH9 ARHGAP17 DUSP14 LINGO3 FLT3 MRC1 RARA CREB3L2 PLCG2 SIRT2 RARG SLC18A3 CHKB CFAP97 FOXA2
GDF5 AGO2 PTPRQ REN MAPK14 FASTKD4 PLXNB2 TCF7L2 PALLD NKX2-1 KCNF1 PACSIN1 RAB14 FEM1A RPS6KA1 WT1 FCAR DCC CDCP1 BRCA1 BAIAP2L1 CDR1 GNG2 ATXN2 UTRN
ALDH3B2 GABRA1 G3BP1 PDXK CSRP1 SQSTM1 APBA3 MUC21 PEBP1 SEMA4F PNMA3 GGTLC3 SEMA3G DNAJC24 DCBLD2 GNAI1 GNGT1 SOCS4 WWP2 CCR6 C3 ETV6 NOS1 ARSF TCF7
ANKRD9 ATG7 SRSF2 FGFR2 TWIST2 MYLIP TP53 THY1 RUVBL2 RUNX2 PLAU HOXB8 FGF1 SLC19A1 PACSIN3 ZDHHC5 ARHGDIB CA13 IFIH1 U2AF1L4 IGHV3-15 SDHA GABBR2 NEK8 SPI1
GPC1 BIK ATG5 FLII SLA2 LANCL1 NCR3 RECK SYN1 COL4A1 GNA15 LPAR5 HDAC1 EPC2 TUBG1 IGF2 DACT1 ESCO1 TYRO3 FGF2 CRHR1 STK11 SETX ANKRD30BL MMP11
CXCL1 BID PLAG1 NRG4 PTGER2 EGF IRF3 MED12 ATP6V0A1 NCF2 MDM4 RTL10 EHD1 RASA4B NR2E1 ANGPT4 NDUFS4 IBSP CLEC14A ZBTB7A MYOD1 IL13 REPS1 KLKB1 MPZ
TK1 SGSH TCP10L3 ABCC10 GPR52 FKBP7 H3C2 H1-0 TTN PCNA ITGAX MMP7 AGTR1 MICB PARD3 OPRD1 NPHS1 TSPAN2 DTX1 JARID2 CTBP1 ERG SOX11 CCR10 CLINT1
GAK IFNA10 FEM1B VEGFB PTPN12 BIRC6 RGS2 DOP1B APC H4C6 IKBKE CPB1 TLR5 GPRC5A SMARCA2 CD40LG SLC9A3 SPEG MYH9 SERPINE1 PA2G4 ANKS1A LCK ANKS6 ADCY4
CYBA CAV2 IRAK1 HLA-E ADCY5 SCGB2A2 MT-CO1 CCND1 HPN POU3F4 PSMD14 MEIS1 SMAD4 PTPRG RARS1 WWC1 MXRA5 NPAS3 ATOH8 STAMBP REEP5 MFNG CDK4 CXCR5 FAT3
PPP2R5B MAF CCNB1 ANXA6 ATP6V0A4 HMGA1 TNFRSF21 CSF2 CHMP4B FZD2 DEFA5 ADCY3 BRS3 SH3RF1 OSM CNTN1 RBX1 TBC1D3D NUDT12 ANKRD37 ASPSCR1 ANXA7 ARSI STAT5B PTPRN
SYT2 TRRAP BEST1 ANKRD62 APP CA5B ITIH2 FFAR4 RHOC SRPX2 SSR1 GPA33 TET2 MSH3 GLS DAXX RGCC PTPN22 MEF2A KANSL3 CD86 SESN2 RPP30 DPYD CBR1
LYVE1 GCNA AK1 SLC8A1 SDK2 PROX1 TRERF1 HSPA9 CHMP1A VHL PPP4R1 PPP1R16A NGDN DDX17 YEATS4 PTPRN2 ELOB NEDD4L RND2 ADAM15 DUSP7 MC1R CD247 CAPN8 TAF4
TNFSF10 CDC34 SRSF1 TGFBR1 KITLG MAX SCX E2F2 OPA1 ANG ATF3 MAP2K3 SFRP4 CLDN5 AGTR2 GH1 PHC3 SPAST MAP2K2 ANXA2 ROCK2 USP18 ADORA2A EXOC4 GEM
SLC1A7 ANKRD63 PRSS1 SIAH1 MCAM SNCG RAPGEF2 PDPN ARHGAP5 SEC61B ZNRF3 PXDN GIT1 RPTOR KDM6B MAPK11 VPS36 ROR2 SH2B1 SKP1 ARHGEF12 PDLIM7 TBX3 BDNF RAPGEF5
MDC1 TTI2 DIABLO GCFC2 AKT2 FERMT1 FANCC ESRP1 H4C5 XPO5 RBP1 BRD1 MCU GRPR IL17D CLDN16 TDRD6 UBE2D1 RASL10B SLC29A1 FRAT2 COPS6 EPS8 MPP3 TP73
ING1 ADRA2B MSI1 FZD3 CAPN12 TCP1 LDB1 S100A10 WWC2 ADAMTS17 ARFIP2 TCIRG1 U2AF1 DCHS1 EPO FBLN2 FRMD6 C1QBP RHOB HCFC1 CCZ1B BMPR1A GIPR SLC9A1 ARG1
SOD1 MMP9 IPO7 CXCL9 SAA1 RPL22 CDKN2A RAPGEF4 FPR2 CCDC6 MYBPH PPM1D MYO10 GYPC HPD SOX2 FLNA SREBF1 SEPTIN7 GAPDH GFM1 SUMF2 RAB5A CD151 ASB15
CEBPB C1S TARS1 PITX1 CTBP2 TBX1 GPX1 BTC BCAS1 BMPR1B PPIG SELENOW ACTC1 ANKRD2 ASZ1 AMOTL1 SMN1 TRPM3 BANF1 NHERF2 DGKH CCM2 PTPN1 ANKS3 CXCL13
NKD2 TGFB3 NUTM1 DEFA1B RPLP0 MYEOV SETD1A POTEF NEU1 SLC6A13 LIMCH1 PHLPP1 SEMA6D STAT3 CTSC ACSL1 BRMS1L FGF19 PFKM TGFB1I1 TNFRSF1A YARS1 SRRM1 CALCOCO2 NR1I2
EPHA5 CD70 PIK3R5 BCL2L12 CALM2 JUP REL LGALS3 H3C14 IRS2 PPME1 HDAC6 TLE2 GAB1 MSH6 PKP3 PRMT5 FMN2 THOP1 SH2D4A ROBO4 MPHOSPH8 FGF4 MYO1B SSTR2
NPPC ACKR3 INPP5A PHLDA1 ABTB1 ACTN2 GABARAPL1 UACA NRDC HEY2 CLNK RHBDL2 CLCA1 SACK1A CXCL14 VAV2 TJP1 ACKR1 EIF5A2 MMRN1 SAV1 PLAGL2 GP5 ABCB5 GABARAPL2
MPV17 VMP1 UMPS NXN MIB1 FABP4 MATN2 TBC1D3 PRX BARHL1 CA2 SPHKAP NCAM2 TRPA1 ITGB8 ACTR3 ACP1 ZFYVE28 CA4 POU5F1 UBE2K SNX5 NKRF NCKAP1 SFN
ELN MACF1 TP63 TEAD4 AMFR PREX1 CFI PTH1R KEAP1 PLCG1 MUC16 ANKRD53 DOCK4 ASPH GALNT1 IL38 SCYL1 MYBL1 NAMPT LHX9 PLP1 PXT1 TNFRSF19 OGG1 CTSL
ANXA11 NMU GGT2P SEMA3A SYNJ2BP ATXN1 CCR3 EEA1 SLC34A2 TRAF1 CACNA1G VIPAS39 INPP5B DUX4L8 IL3 DKK1 IL33R FKBP10 TCF21 NFASC MGRN1 AEBP2 KAT6A CYP24A1 SVIL
AHSA1 ADAM28 LRG1 TBCE LIMK1 CLDN7 DRD4 SH3KBP1 HPSE TTF1 CREM HNRNPH1 RALGDS FBL CEACAM7 CCND2 CYP7A1 KLK7 SH2D2A RSPO1 DSCAM CACNA1C NPM1 EML1 RAP2B
CARD9 CEP70 BSG CYP51A1 MAP4K3 ST6GALNAC2 SLC39A7 NLRP3 DCLK1 TPX2 IL17RA TXNRD1 MPZL1 THBS1 VTCN1 WNT1 DCN PRKCZ CDK6 RASGEF1B GPX3 DAB2 CLDN4 MYOG CLDN18

Kinase: EGFR (epidermal growth factor receptor)
